# enzyme activator activity

Organism: Caenorhabditis elegans
Source: Gene Ontology annotations
Aspect: molecular function
Evidence codes: IBA biological aspect of ancestor; IEA electronic annotation

A molecular function regulator that increases a catalytic activity.

Genes annotated directly (2):
- dcap-1 (mRNA-decapping enzyme 1): enables, IEA
- mlt-8 (uncharacterized protein): enables, IEA

Genes annotated directly: enables, IBA (6):
- mtss-1 (Single-stranded DNA-binding protein, mitochondrial)
- mes-6 (Polycomb protein mes-6)
- ced-3 (Cell death protein 3 subunit p17)
- utp-14 (Small-subunit processome)
- F56C9.10 (BCAS3 WD40 domain-containing protein)
- acbp-5 (Acyl-CoA-binding domain-containing protein 6)

Further genes annotated to more specific terms (135):
F53A10.2 tbc-10 rga-8 rabn-5 tbc-9 prx-12 tbc-11 tbc-3 rgs-3 hgap-1 rga-2 mnat-1 tbc-12 rga-1 tbc-17 rabx-5 mop-25.1 psme-3 rict-1 tbc-19 psme-4 rbg-3 fzr-1 pptr-1 F23H11.4
rgs-11 tbc-20 rrc-1 mob-1 rpi-2 wrm-1 ced-12 gld-3 tbcd-1 cks-1 ced-4 hpo-29 hgap-2 Y71H2AM.20 Y71G12B.27 flcn-1 rfgp-1 mob-2 rlbp-1 T26C12.3 csp-2 gap-1 pcn-1 rga-4 hen-1
ccnk-1 rga-9 cdka-1 tbc-16 rin-1 rgs-4 ran-2 T04C9.1 rgs-9 pes-7 eat-16 pptr-2 tbc-18 smap-1 eat-17 rgs-2 tbck-1 ced-9 nprl-2 rgs-8.2 C04H5.1 sec-23 rbg-1 tbc-8 pac-1
T28B8.4 T28B8.3 git-1 cra-1 hsp-90 rga-5 srgp-1 ncs-1 gei-1 tbc-13 depd-5 sipa-1 gapr-1 mob-3 tom-1 rfgp-2 rplp-1 syd-1 egl-10 smk-1 gap-2 rgs-6 tag-325 ect-2 rheb-1
fzy-1 cnt-2 T14E8.2 rgs-1 sbt-1 chin-1 spv-1 rpn-13 cnt-1 rga-6 cit-1.1 strd-1 lgl-1 wdr-20 R02C2.1 ppfr-1 tbc-6 fbl-1 mop-25.2 tap-1 ZK688.9 rnp-8 cyy-1 mop-25.3 cwf-19L1
hum-7 tbc-2 cit-1.2 rgs-10 rga-3 tbc-14 cyk-4 old-2 rgs-8.1 rgs-7

Identifier: GO:0008047
Parent terms: is a enzyme regulator activity; is a molecular function activator activity
Child terms with annotated genes: GTPase activator activity (81); acetyltransferase activator activity (2); cyclase activator activity (1); peptidase activator activity (11); kinase activator activity (25); phosphatase activator activity (7); DNA polymerase processivity factor activity (1); ubiquitin-protein transferase activator activity (3); tRNA methyltransferase activator activity (1); guanyl nucleotide exchange factor activator activity (1); nuclease activator activity (1); polynucleotide adenylyltransferase activator activity (2)
